Cell type: Immature single-positive thymocyte, Thymus
Species: Mus musculus
Database: CellMarker 2.0
Papers: Development of double-positive thymocytes at single-cell resolution. Genome medicine 2021 (PMID 33771202)
Tissue: Thymus
Condition: normal

Marker genes (2):
- Cd8: experiment (PMID 33771202)
- Mki67 (antigen identified by monoclonal antibody Ki 67): experiment (PMID 33771202)
